Transcription factor: NAC050 (AT3G10480) (part 1 of 3)
Species: Arabidopsis thaliana
Database: AGRIS AtRegNet

DAP-seq targets, PMID 27203113 (7355):
3BETAHSD/D1, 3xHMG-box1, 4CL1, 4CL2, 4CL5, 4CL8, 5-FCL, 5PTase14, A/N-InvD, A/N-InvF, A7, AAE12, AAE13, AAE15, AAO2, AAP1, AAP2, AAP3, AAP4, AAT, AATP1, ABAP1, ABC4, ABCA12, ABCA3,
ABCA4, ABCA5, ABCA6, ABCA7, ABCA8, ABCB11, ABCB12, ABCB13, ABCB14, ABCB15, ABCB17, ABCB19, ABCB2, ABCB3, ABCB5, ABCB7, ABCB9, ABCC10, ABCC12, ABCC13, ABCC14, ABCC15, ABCC2, ABCC3, ABCC4,
ABCC6, ABCD1, ABCE2, ABCE3, ABCF2, ABCG1, ABCG10, ABCG11, ABCG12, ABCG15, ABCG16, ABCG17, ABCG18, ABCG19, ABCG2, ABCG20, ABCG22, ABCG23, ABCG26, ABCG28, ABCG29, ABCG31, ABCG33, ABCG35, ABCG38,
ABCG39, ABCG4, ABCG40, ABCG41, ABCG42, ABCG6, ABCG8, ABCG9, ABCI9, ABO5, ABO6, ACA9, ACBP1, ACC2, ACHT3, ACLA-1, ACO2, ACOS5, ACP4, ACR3, ACR8, ACS, ACS1, ACS11, ACS2,
ACS4, ACS5, ACS7, ACS8, ACS9, ACT12, ACT3, ACT4, ACT9, ACX1, ACYB-2, ADAP, ADC2, ADF11, ADF9, ADH1, ADL6, ADR1-L2, ADS1, AFB2, AFB5, AFH1, AFP1, AFP2, AFP3,
AGAL2, AGC1.5, AGC1.7, AGC2-1, AGD11, AGF1, AGL103, AGL16, AGL17, AGL18, AGL20, AGL23, AGL33, AGL39, AGL51, AGL52, AGL53, AGL55, AGL56, AGL6, AGL76, AGL77, AGL78, AGL82, AGL83,
AGL86, AGL93, AGL94, AGL95, AGL97, AGO3, AGO7, AGP1, AGP13, AGP14, AGP18, AGP2, AGP22, AGP27, AGP3, AGP41, AGP5, AGT, AHL1, AIG1, AIR3, AIRP1, AIRP2, AK-HSDH I, AK-HSDH II,
AKN2, AL3, AL7, ALA1, ALA2, ALDH2B4, ALDH3F1, ALDH3H1, ALE1, ALE2, ALMT6, ALN, ALPHA DOX2, ALPHA-SNAP1, AME3, AMR1, AMT1;1, AMT1;2, AMT1;4, AMT2, AMY1, AMY2, ANAC026, ANAC087, ANN5,
ANNAT1, ANNAT4, ANX1, ANX2, AO1, AOC1, AOC2, AOC3, AOP3, AOR, AOS, AOX1A, AOX1B, AOX1C, AP4.3A, APG8A, APK2A, APL, APO4, APR2, APRR4, APS2, APS4, APT5, APX3,
APX5, APX6, AR781, ARAB-1, ARAD2, ARCK1, ARD3, ARF1, ARF16, ARF9, ARG1, ARI10, ARI12, ARI13, ARI14, ARI16, ARI5, ARI6, ARI9, ARO1, ARO3, ARP2, ARP7, arpc2b, ARPC3,
ARR15, ARR6, ARV1, ARV2, ASA1, ASAT1, ASE3, ASG3, ASG5, ASHR2, ASL1, ASN3, ASP4, ASP5, AST56, AST91, ASY2, AT1G01130, AT1G01150, AT1G01180, AT1G01320, AT1G01390, AT1G01453, AT1G01630, AT1G01660,
AT1G01980, AT1G02020, AT1G02330, AT1G02460, AT1G02470, AT1G02540, AT1G02570, AT1G02575, AT1G02630, AT1G02650, AT1G02670, AT1G02700, AT1G02830, AT1G03010, AT1G03020, AT1G03050, AT1G03070, AT1G03103, AT1G03390, AT1G03440, AT1G03457, AT1G03580, AT1G03620, AT1G03640, AT1G03650,
AT1G03660, AT1G03670, AT1G03710, AT1G03740, AT1G03920, AT1G03990, AT1G04090, AT1G04150, AT1G04350, AT1G04360, AT1G04380, AT1G04390, AT1G04430, AT1G04457, AT1G04470, AT1G04500, AT1G04570, AT1G04645, AT1G04670, AT1G04680, AT1G04810, AT1G04890, AT1G04910, AT1G04990, AT1G05020,
AT1G05030, AT1G05220, AT1G05240, AT1G05270, AT1G05320, AT1G05510, AT1G05562, AT1G05577, AT1G05615, AT1G05670, AT1G05675, AT1G05700, AT1G05925, AT1G05990, AT1G06020, AT1G06030, AT1G06135, AT1G06148, AT1G06170, AT1G06330, AT1G06340, AT1G06645, AT1G06750, AT1G06860, AT1G06923,
AT1G06930, AT1G06980, AT1G07050, AT1G07120, AT1G07160, AT1G07190, AT1G07330, AT1G07460, AT1G07550, AT1G07560, AT1G07615, AT1G07747, AT1G07850, AT1G08040, AT1G08340, AT1G08440, AT1G08790, AT1G08800, AT1G08890, AT1G08910, AT1G09060, AT1G09170, AT1G09176, AT1G09220, AT1G09320,
AT1G09370, AT1G09390, AT1G09400, AT1G09410, AT1G09640, AT1G09680, AT1G09812, AT1G09820, AT1G09880, AT1G09890, AT1G09932, AT1G09935, AT1G10040, AT1G10090, AT1G10300, AT1G10340, AT1G10380, AT1G10385, AT1G10400, AT1G10530, AT1G10610, AT1G10640, AT1G10720, AT1G10810, AT1G10820,
AT1G10880, AT1G10890, AT1G10980, AT1G11030, AT1G11040, AT1G11070, AT1G11090, AT1G11145, AT1G11160, AT1G11265, AT1G11330, AT1G11410, AT1G11440, AT1G11482, AT1G11520, AT1G11572, AT1G11608, AT1G11620, AT1G11670, AT1G11690, AT1G11700, AT1G11770, AT1G11803, AT1G11850, AT1G11860,
AT1G11915, AT1G11990, AT1G12080, AT1G12150, AT1G12244, AT1G12320, AT1G12460, AT1G12855, AT1G12870, AT1G12960, AT1G13200, AT1G13230, AT1G13310, AT1G13410, AT1G13470, AT1G13480, AT1G13485, AT1G13490, AT1G13520, AT1G13610, AT1G13630, AT1G13640, AT1G13670, AT1G13755, AT1G13880,
AT1G13920, AT1G13970, AT1G14048, AT1G14070, AT1G14120, AT1G14160, AT1G14190, AT1G14200, AT1G14240, AT1G14250, AT1G14260, AT1G14270, AT1G14315, AT1G14340, AT1G14390, AT1G14580, AT1G14650, AT1G14686, AT1G14688, AT1G14710, AT1G14780, AT1G15200, AT1G15385, AT1G15450, AT1G15530,
AT1G15560, AT1G15850, AT1G15920, AT1G15970, AT1G16225, AT1G16290, AT1G16320, AT1G16500, AT1G16515, AT1G16560, AT1G16740, AT1G16750, AT1G16760, AT1G16770, AT1G16858, AT1G16860, AT1G16905, AT1G16940, AT1G16950, AT1G16960, AT1G17010, AT1G17160, AT1G17270, AT1G17310, AT1G17340,
AT1G17345, AT1G17400, AT1G17410, AT1G17430, AT1G17495, AT1G17540, AT1G17620, AT1G17744, AT1G17780, AT1G17850, AT1G17910, AT1G17960, AT1G18060, AT1G18120, AT1G18130, AT1G18191, AT1G18265, AT1G18382, AT1G18390, AT1G18485, AT1G18490, AT1G18740, AT1G18810, AT1G18871, AT1G18960,
AT1G19020, AT1G19040, AT1G19086, AT1G19160, AT1G19200, AT1G19260, AT1G19320, AT1G19390, AT1G19410, AT1G19485, AT1G19530, AT1G19540, AT1G19560, AT1G19690, AT1G19710, AT1G19720, AT1G19835, AT1G19930, AT1G20130, AT1G20180, AT1G20240, AT1G20270, AT1G20280, AT1G20320, AT1G20360,
AT1G20460, AT1G20500, AT1G20520, AT1G20530, AT1G20540, AT1G20670, AT1G20735, AT1G20740, AT1G20750, AT1G20790, AT1G20795, AT1G20800, AT1G20810, AT1G20920, AT1G20940, AT1G20990, AT1G21010, AT1G21220, AT1G21260, AT1G21290, AT1G21320, AT1G21330, AT1G21340, AT1G21400, AT1G21470,
AT1G21475, AT1G21480, AT1G21520, AT1G21528, AT1G21529, AT1G21925, AT1G21950, AT1G21975, AT1G21990, AT1G22040, AT1G22060, AT1G22080, AT1G22160, AT1G22180, AT1G22200, AT1G22230, AT1G22290, AT1G22420, AT1G22460, AT1G22550, AT1G22570, AT1G22651, AT1G22660, AT1G22810, AT1G23000,
AT1G23030, AT1G23037, AT1G23040, AT1G23052, AT1G23149, AT1G23150, AT1G23200, AT1G23205, AT1G23240, AT1G23250, AT1G23300, AT1G23390, AT1G23410, AT1G23510, AT1G23520, AT1G23530, AT1G23560, AT1G23590, AT1G23700, AT1G23710, AT1G23770, AT1G23790, AT1G23810, AT1G23830, AT1G23840,
AT1G23950, AT1G24062, AT1G24068, AT1G24110, AT1G24200, AT1G24212, AT1G24220, AT1G24230, AT1G24250, AT1G24256, AT1G24270, AT1G24420, AT1G24430, AT1G24485, AT1G24530, AT1G24580, AT1G25240, AT1G25300, AT1G25370, AT1G25400, AT1G25530, AT1G25550, AT1G26140, AT1G26200, AT1G26290,
AT1G26320, AT1G26350, AT1G26380, AT1G26390, AT1G26400, AT1G26410, AT1G26420, AT1G26500, AT1G26640, AT1G26680, AT1G26690, AT1G26710, AT1G26730, AT1G26790, AT1G26797, AT1G26800, AT1G26850, AT1G26911, AT1G26970, AT1G27000, AT1G27040, AT1G27050, AT1G27160, AT1G27170, AT1G27213,
AT1G27260, AT1G27270, AT1G27285, AT1G27290, AT1G27530, AT1G27670, AT1G27710, AT1G27860, AT1G27930, AT1G28000, AT1G28020, AT1G28030, AT1G28080, AT1G28100, AT1G28180, AT1G28240, AT1G28260, AT1G28323, AT1G28327, AT1G28570, AT1G28580, AT1G28590, AT1G28591, AT1G28600, AT1G28610,
AT1G28640, AT1G28650, AT1G28660, AT1G28685, AT1G28700, AT1G28720, AT1G29010, AT1G29020, AT1G29025, AT1G29080, AT1G29090, AT1G29100, AT1G29140, AT1G29160, AT1G29200, AT1G29210, AT1G29220, AT1G29290, AT1G29320, AT1G29420, AT1G29450, AT1G29460, AT1G29475, AT1G29480, AT1G29490,
AT1G29560, AT1G29570, AT1G29580, AT1G29600, AT1G29650, AT1G29660, AT1G29715, AT1G29720, AT1G29740, AT1G29870, AT1G29950, AT1G30050, AT1G30080, AT1G30130, AT1G30150, AT1G30180, AT1G30190, AT1G30250, AT1G30320, AT1G30350, AT1G30455, AT1G30470, AT1G30515, AT1G30590, AT1G30660,
AT1G30670, AT1G30680, AT1G30700, AT1G30710, AT1G30750, AT1G30755, AT1G30780, AT1G30790, AT1G30820, AT1G30845, AT1G30860, AT1G30880, AT1G30910, AT1G30925, AT1G30935, AT1G30940, AT1G30945, AT1G31080, AT1G31093, AT1G31300, AT1G31370, AT1G31380, AT1G31450, AT1G31490, AT1G31520,
AT1G31530, AT1G31550, AT1G31670, AT1G31720, AT1G31760, AT1G31790, AT1G31960, AT1G32030, AT1G32090, AT1G32120, AT1G32160, AT1G32172, AT1G32250, AT1G32390, AT1G32415, AT1G32460, AT1G32470, AT1G32700, AT1G32710, AT1G32740, AT1G32780, AT1G32860, AT1G32890, AT1G32910, AT1G32920,
AT1G32970, AT1G32975, AT1G32980, AT1G33000, AT1G33020, AT1G33030, AT1G33100, AT1G33120, AT1G33230, AT1G33250, AT1G33290, AT1G33320, AT1G33350, AT1G33420, AT1G33440, AT1G33470, AT1G33530, AT1G33550, AT1G33590, AT1G33670, AT1G33700, AT1G33709, AT1G33710, AT1G33811, AT1G33813,
AT1G33817, AT1G33820, AT1G33840, AT1G33925, AT1G33930, AT1G33950, AT1G34050, AT1G34100, AT1G34110, AT1G34315, AT1G34420, AT1G34470, AT1G34490, AT1G34500, AT1G34520, AT1G34530, AT1G34545, AT1G34570, AT1G34575, AT1G34580, AT1G34660, AT1G35050, AT1G35320, AT1G35330, AT1G35333,
AT1G35350, AT1G35360, AT1G35420, AT1G35465, AT1G35535, AT1G35570, AT1G35820, AT1G36070, AT1G36110, AT1G36220, AT1G36270, AT1G36420, AT1G36440, AT1G36550, AT1G36730, AT1G36732, AT1G36770, AT1G36880, AT1G36890, AT1G36922, AT1G36927, AT1G36936, AT1G37120, AT1G38430, AT1G40470,
AT1G41760, AT1G41825, AT1G41835, AT1G41840, AT1G41850, AT1G42240, AT1G42350, AT1G42400, AT1G42703, AT1G42980, AT1G43010, AT1G43020, AT1G43030, AT1G43040, AT1G43171, AT1G43300, AT1G43570, AT1G43580, AT1G43600, AT1G43610, AT1G43630, AT1G43665, AT1G43775, AT1G43781, AT1G43810,
AT1G43820, AT1G43835, AT1G43883, AT1G43895, AT1G43900, AT1G43910, AT1G44080, AT1G44130, AT1G44160, AT1G44180, AT1G44191, AT1G44382, AT1G44478, AT1G44760, AT1G44830, AT1G45063, AT1G45238, AT1G45545, AT1G45688, AT1G45760, AT1G46840, AT1G46912, AT1G46984, AT1G47265, AT1G47271,
AT1G47300, AT1G47310, AT1G47317, AT1G47340, AT1G47350, AT1G47380, AT1G47389, AT1G47520, AT1G47530, AT1G47610, AT1G47625, AT1G47680, AT1G47705, AT1G47770, AT1G47790, AT1G47880, AT1G47885, AT1G47946, AT1G48060, AT1G48070, AT1G48150, AT1G48195, AT1G48220, AT1G48250, AT1G48400,
AT1G48405, AT1G48422, AT1G48490, AT1G48510, AT1G48530, AT1G48598, AT1G48610, AT1G48640, AT1G48745, AT1G48830, AT1G48870, AT1G48980, AT1G49015, AT1G49050, AT1G49110, AT1G49150, AT1G49250, AT1G49260, AT1G49280, AT1G49290, AT1G49350, AT1G49390, AT1G49405, AT1G49450, AT1G49470,
AT1G49730, AT1G49750, AT1G49850, AT1G49870, AT1G49900, AT1G49960, AT1G49975, AT1G50040, AT1G50070, AT1G50100, AT1G50120, AT1G50130, AT1G50190, AT1G50210, AT1G50220, AT1G50280, AT1G50330, AT1G50390, AT1G50440, AT1G50450, AT1G50580, AT1G50630, AT1G50680, AT1G50732, AT1G50770,
AT1G50830, AT1G50870, AT1G50930, AT1G51000, AT1G51020, AT1G51035, AT1G51040, AT1G51050, AT1G51120, AT1G51210, AT1G51340, AT1G51410, AT1G51440, AT1G51540, AT1G51650, AT1G51670, AT1G51750, AT1G51790, AT1G51802, AT1G51840, AT1G51860, AT1G51890, AT1G51900, AT1G51930, AT1G51970,
AT1G52000, AT1G52085, AT1G52090, AT1G52100, AT1G52140, AT1G52190, AT1G52210, AT1G52220, AT1G52315, AT1G52343, AT1G52415, AT1G52430, AT1G52440, AT1G52450, AT1G52560, AT1G52660, AT1G52780, AT1G52790, AT1G52857, AT1G52860, AT1G52910, AT1G53010, AT1G53100, AT1G53180, AT1G53290,
AT1G53330, AT1G53340, AT1G53430, AT1G53440, AT1G53530, AT1G53543, AT1G53550, AT1G53560, AT1G53625, AT1G53630, AT1G53640, AT1G53660, AT1G53780, AT1G53820, AT1G53930, AT1G54010, AT1G54035, AT1G54070, AT1G54095, AT1G54200, AT1G54220, AT1G54230, AT1G54280, AT1G54300, AT1G54310,
AT1G54600, AT1G54640, AT1G54670, AT1G54790, AT1G54890, AT1G55030, AT1G55035, AT1G55050, AT1G55070, AT1G55100, AT1G55210, AT1G55230, AT1G55240, AT1G55265, AT1G55365, AT1G55380, AT1G55450, AT1G55550, AT1G55604, AT1G55615, AT1G55660, AT1G55760, AT1G55770, AT1G55840, AT1G55880,
AT1G56030, AT1G56040, AT1G56090, AT1G56120, AT1G56130, AT1G56230, AT1G56242, AT1G56300, AT1G56400, AT1G56520, AT1G56675, AT1G56710, AT1G56720, AT1G57565, AT1G57580, AT1G57590, AT1G57630, AT1G57670, AT1G57690, AT1G57720, AT1G57790, AT1G57810, AT1G57850, AT1G58040, AT1G58090,
AT1G58120, AT1G58122, AT1G58130, AT1G58170, AT1G58245, AT1G58265, AT1G58310, AT1G58410, AT1G58602, AT1G58643, AT1G59453, AT1G59550, AT1G59675, AT1G59722, AT1G59740, AT1G59860, AT1G59950, AT1G60010, AT1G60060, AT1G60080, AT1G60095, AT1G60110, AT1G60130, AT1G60160, AT1G60240,
AT1G60300, AT1G60320, AT1G60330, AT1G60340, AT1G60380, AT1G60400, AT1G60460, AT1G60520, AT1G60590, AT1G60750, AT1G60783, AT1G61050, AT1G61060, AT1G61090, AT1G61095, AT1G61105, AT1G61150, AT1G61170, AT1G61270, AT1G61330, AT1G61360, AT1G61460, AT1G61475, AT1G61480, AT1G61490,
AT1G61575, AT1G61600, AT1G61610, AT1G61620, AT1G61640, AT1G61660, AT1G61710, AT1G61740, AT1G61760, AT1G61850, AT1G61860, AT1G61880, AT1G61890, AT1G62120, AT1G62160, AT1G62170, AT1G62190, AT1G62290, AT1G62301, AT1G62310, AT1G62320, AT1G62420, AT1G62500, AT1G62510, AT1G62550,
AT1G62630, AT1G62650, AT1G62660, AT1G62680, AT1G62690, AT1G62780, AT1G62820, AT1G62870, AT1G62935, AT1G62950, AT1G62981, AT1G63100, AT1G63170, AT1G63220, AT1G63280, AT1G63295, AT1G63310, AT1G63340, AT1G63350, AT1G63410, AT1G63490, AT1G63520, AT1G63530, AT1G63540, AT1G63550,
AT1G63570, AT1G63600, AT1G63720, AT1G63750, AT1G63880, AT1G63960, AT1G63980, AT1G64020, AT1G64035, AT1G64050, AT1G64065, AT1G64107, AT1G64180, AT1G64270, AT1G64290, AT1G64295, AT1G64320, AT1G64330, AT1G64540, AT1G64560, AT1G64600, AT1G64625, AT1G64800, AT1G64820, AT1G64830,
AT1G64910, AT1G64920, AT1G65010, AT1G65070, AT1G65110, AT1G65120, AT1G65140, AT1G65160, AT1G65170, AT1G65342, AT1G65385, AT1G65483, AT1G65560, AT1G65570, AT1G65642, AT1G65750, AT1G65845, AT1G65875, AT1G65920, AT1G66010, AT1G66060, AT1G66090, AT1G66110, AT1G66130, AT1G66190,
AT1G66210, AT1G66450, AT1G66460, AT1G66540, AT1G66710, AT1G66780, AT1G66810, AT1G66820, AT1G66830, AT1G66852, AT1G66855, AT1G66860, AT1G66870, AT1G66900, AT1G66910, AT1G66920, AT1G66930, AT1G66940, AT1G66990, AT1G67000, AT1G67020, AT1G67105, AT1G67120, AT1G67240, AT1G67270,
AT1G67460, AT1G67510, AT1G67520, AT1G67570, AT1G67650, AT1G67850, AT1G67855, AT1G67856, AT1G67900, AT1G68220, AT1G68230, AT1G68330, AT1G68350, AT1G68490, AT1G68526, AT1G68620, AT1G68660, AT1G68730, AT1G68735, AT1G68780, AT1G68820, AT1G68845, AT1G68850, AT1G68970, AT1G69030,
AT1G69080, AT1G69160, AT1G69190, AT1G69460, AT1G69480, AT1G69526, AT1G69543, AT1G69550, AT1G69570, AT1G69572, AT1G69580, AT1G69630, AT1G69730, AT1G69790, AT1G69840, AT1G69860, AT1G69910, AT1G69990, AT1G70000, AT1G70040, AT1G70110, AT1G70120, AT1G70180, AT1G70200, AT1G70250,
AT1G70390, AT1G70400, AT1G70420, AT1G70430, AT1G70480, AT1G70550, AT1G70750, AT1G70820, AT1G70880, AT1G71000, AT1G71015, AT1G71140, AT1G71280, AT1G71360, AT1G71370, AT1G71410, AT1G71530, AT1G71680, AT1G71940, AT1G72100, AT1G72130, AT1G72131, AT1G72220, AT1G72270, AT1G72350,
AT1G72430, AT1G72460, AT1G72480, AT1G72490, AT1G72500, AT1G72530, AT1G72620, AT1G72720, AT1G72760, AT1G72780, AT1G72800, AT1G73040, AT1G73160, AT1G73180, AT1G73340, AT1G73350, AT1G73480, AT1G73490, AT1G73602, AT1G73710, AT1G73750, AT1G73780, AT1G73850, AT1G73875, AT1G74150,
AT1G74220, AT1G74360, AT1G74410, AT1G74458, AT1G74770, AT1G74800, AT1G74820, AT1G74830, AT1G74870, AT1G74910, AT1G74929, AT1G74940, AT1G75050, AT1G75090, AT1G75180, AT1G75260, AT1G75261, AT1G75460, AT1G75530, AT1G75550, AT1G75600, AT1G75610, AT1G75720, AT1G75730, AT1G75800,
AT1G75860, AT1G76050, AT1G76070, AT1G76190, AT1G76250, AT1G76280, AT1G76290, AT1G76360, AT1G76370, AT1G76460, AT1G76530, AT1G76590, AT1G76600, AT1G76700, AT1G76770, AT1G76780, AT1G76830, AT1G76892, AT1G76940, AT1G76980, AT1G76994, AT1G77010, AT1G77020, AT1G77095, AT1G77480,
AT1G77530, AT1G77550, AT1G77570, AT1G77730, AT1G77750, AT1G77830, AT1G77885, AT1G77932, AT1G78010, AT1G78070, AT1G78140, AT1G78230, AT1G78265, AT1G78330, AT1G78400, AT1G78450, AT1G78520, AT1G78530, AT1G78640, AT1G78720, AT1G78730, AT1G78750, AT1G78820, AT1G78915, AT1G78940,
AT1G78990, AT1G79030, AT1G79150, AT1G79190, AT1G79245, AT1G79420, AT1G79480, AT1G79620, AT1G79640, AT1G79915, AT1G80120, AT1G80150, AT1G80220, AT1G80320, AT1G80380, AT1G80470, AT1G80530, AT1G80540, AT1G80831, AT1G80940, AT1G80960, AT2G01023, AT2G01275, AT2G01300, AT2G01372,
AT2G01550, AT2G01560, AT2G01667, AT2G01680, AT2G01720, AT2G01780, AT2G01790, AT2G01810, AT2G01820, AT2G01840, AT2G01870, AT2G01900, AT2G01920, AT2G02030, AT2G02290, AT2G02400, AT2G02430, AT2G02660, AT2G02700, AT2G02720, AT2G02770, AT2G02780, AT2G02900, AT2G03100, AT2G03130,
AT2G03200, AT2G03250, AT2G03330, AT2G03460, AT2G03500, AT2G03505, AT2G03550, AT2G03565, AT2G03610, AT2G03750, AT2G03810, AT2G03915, AT2G03972, AT2G04050, AT2G04063, AT2G04066, AT2G04070, AT2G04080, AT2G04150, AT2G04190, AT2G04220, AT2G04250, AT2G04260, AT2G04290, AT2G04510,
AT2G04580, AT2G04690, AT2G04730, AT2G04790, AT2G04795, AT2G04800, AT2G04810, AT2G04820, AT2G04840, AT2G05060, AT2G05090, AT2G05110, AT2G05115, AT2G05120, AT2G05160, AT2G05330, AT2G05360, AT2G05410, AT2G05420, AT2G05430, AT2G05490, AT2G05500, AT2G05580, AT2G05590, AT2G05600,
AT2G05760, AT2G05910, AT2G05960, AT2G06045, AT2G06060, AT2G06140, AT2G06260, AT2G06480, AT2G06500, AT2G06570, AT2G06640, AT2G06770, AT2G06780, AT2G06840, AT2G06890, AT2G06908, AT2G06910, AT2G06920, AT2G06950, AT2G06980, AT2G07010, AT2G07140, AT2G07150, AT2G07213, AT2G07362,
AT2G07420, AT2G07550, AT2G07640, AT2G07700, AT2G09920, AT2G09994, AT2G10220, AT2G10250, AT2G10253, AT2G10265, AT2G10310, AT2G10340, AT2G10430, AT2G10440, AT2G10450, AT2G10510, AT2G10589, AT2G10610, AT2G10617, AT2G10710, AT2G10790, AT2G10802, AT2G10810, AT2G11190, AT2G11235,
AT2G11620, AT2G11630, AT2G11778, AT2G11950, AT2G11970, AT2G12320, AT2G12340, AT2G12475, AT2G12660, AT2G13115, AT2G13116, AT2G13160, AT2G13230, AT2G13240, AT2G13274, AT2G13310, AT2G13460, AT2G13590, AT2G13623, AT2G13630, AT2G13700, AT2G13706, AT2G13895, AT2G13900, AT2G14060,
AT2G14090, AT2G14200, AT2G14370, AT2G14430, AT2G14440, AT2G14500, AT2G14510, AT2G14535, AT2G14550, AT2G14640, AT2G14661, AT2G14690, AT2G14692, AT2G14830, AT2G14835, AT2G14880, AT2G14980, AT2G15045, AT2G15120, AT2G15128, AT2G15130, AT2G15140, AT2G15170, AT2G15300, AT2G15325,
AT2G15345, AT2G15640, AT2G15670, AT2G15695, AT2G15760, AT2G15765, AT2G15815, AT2G15840, AT2G15850, AT2G15910, AT2G16010, AT2G16018, AT2G16050, AT2G16210, AT2G16220, AT2G16230, AT2G16300, AT2G16310, AT2G16360, AT2G16367, AT2G16380, AT2G16420, AT2G16450, AT2G16520, AT2G16660,
AT2G16710, AT2G16730, AT2G16750, AT2G16760, AT2G16810, AT2G16840, AT2G16895, AT2G16960, AT2G17000, AT2G17010, AT2G17043, AT2G17050, AT2G17060, AT2G17160, AT2G17170, AT2G17210, AT2G17460, AT2G17477, AT2G17580, AT2G17590, AT2G17630, AT2G17710, AT2G17723, AT2G17740, AT2G17845,
AT2G17850, AT2G17880, AT2G18070, AT2G18140, AT2G18150, AT2G18190, AT2G18193, AT2G18270, AT2G18330, AT2G18340, AT2G18480, AT2G18540, AT2G18570, AT2G18721, AT2G18780, AT2G18810, AT2G18860, AT2G18890, AT2G18930, AT2G18970, AT2G19060, AT2G19090, AT2G19140, AT2G19200, AT2G19210,
AT2G19220, AT2G19230, AT2G19290, AT2G19310, AT2G19410, AT2G19420, AT2G19460, AT2G19530, AT2G19610, AT2G19650, AT2G19700, AT2G19740, AT2G19825, AT2G19870, AT2G19890, AT2G19893, AT2G19910, AT2G19920, AT2G19960, AT2G20030, AT2G20080, AT2G20170, AT2G20270, AT2G20298, AT2G20350,
AT2G20360, AT2G20410, AT2G20450, AT2G20465, AT2G20625, AT2G20670, AT2G20720, AT2G20910, AT2G20970, AT2G21080, AT2G21172, AT2G21195, AT2G21210, AT2G21220, AT2G21430, AT2G21480, AT2G21510, AT2G21640, AT2G21680, AT2G21690, AT2G21720, AT2G21780, AT2G21895, AT2G21980, AT2G22050,
AT2G22200, AT2G22360, AT2G22460, AT2G22520, AT2G22620, AT2G22650, AT2G22795, AT2G22890, AT2G22930, AT2G22955, AT2G22960, AT2G23060, AT2G23110, AT2G23149, AT2G23200, AT2G23210, AT2G23270, AT2G23390, AT2G23400, AT2G23440, AT2G23450, AT2G23680, AT2G23690, AT2G23755, AT2G23808,
AT2G23830, AT2G23834, AT2G23870, AT2G24130, AT2G24140, AT2G24160, AT2G24165, AT2G24255, AT2G24310, AT2G24340, AT2G24370, AT2G24390, AT2G24420, AT2G24460, AT2G24510, AT2G24513, AT2G24545, AT2G24560, AT2G24620, AT2G24681, AT2G24700, AT2G24760, AT2G24791, AT2G24800, AT2G24945,
AT2G25040, AT2G25130, AT2G25185, AT2G25200, AT2G25220, AT2G25260, AT2G25320, AT2G25330, AT2G25380, AT2G25460, AT2G25500, AT2G25520, AT2G25530, AT2G25560, AT2G25605, AT2G25730, AT2G25790, AT2G25975, AT2G26030, AT2G26130, AT2G26135, AT2G26160, AT2G26240, AT2G26390, AT2G26440,
AT2G26450, AT2G26490, AT2G26500, AT2G26680, AT2G26692, AT2G26695, AT2G26730, AT2G26750, AT2G26790, AT2G26850, AT2G27060, AT2G27270, AT2G27280, AT2G27310, AT2G27410, AT2G27430, AT2G27440, AT2G27505, AT2G27520, AT2G27540, AT2G27680, AT2G27700, AT2G27730, AT2G27750, AT2G27770,
AT2G27775, AT2G27930, AT2G27980, AT2G28085, AT2G28090, AT2G28130, AT2G28150, AT2G28200, AT2G28270, AT2G28315, AT2G28320, AT2G28390, AT2G28400, AT2G28490, AT2G28580, AT2G28590, AT2G28690, AT2G28720, AT2G28725, AT2G28770, AT2G28780, AT2G28790, AT2G28870, AT2G28920, AT2G28970,
AT2G29010, AT2G29020, AT2G29040, AT2G29060, AT2G29065, AT2G29150, AT2G29160, AT2G29180, AT2G29220, AT2G29250, AT2G29280, AT2G29300, AT2G29360, AT2G29370, AT2G29430, AT2G29590, AT2G29605, AT2G29610, AT2G29620, AT2G29770, AT2G29780, AT2G29790, AT2G29800, AT2G29810, AT2G29820,
AT2G29850, AT2G29870, AT2G29930, AT2G29970, AT2G30060, AT2G30090, AT2G30190, AT2G30220, AT2G30300, AT2G30310, AT2G30430, AT2G30505, AT2G30540, AT2G30550, AT2G30560, AT2G30600, AT2G30830, AT2G30850, AT2G30942, AT2G31050, AT2G31271, AT2G31335, AT2G31345, AT2G31410, AT2G31460,
AT2G31550, AT2G31560, AT2G31690, AT2G31710, AT2G31720, AT2G31725, AT2G31850, AT2G31860, AT2G31862, AT2G31920, AT2G31990, AT2G32020, AT2G32050, AT2G32070, AT2G32140, AT2G32150, AT2G32235, AT2G32315, AT2G32350, AT2G32360, AT2G32470, AT2G32500, AT2G32550, AT2G32630, AT2G32750,
AT2G32820, AT2G32870, AT2G32880, AT2G32905, AT2G33090, AT2G33160, AT2G33180, AT2G33190, AT2G33200, AT2G33280, AT2G33300, AT2G33320, AT2G33350, AT2G33370, AT2G33420, AT2G33430, AT2G33680, AT2G33710, AT2G33720, AT2G33780, AT2G33855, AT2G34000, AT2G34020, AT2G34030, AT2G34080,
AT2G34200, AT2G34224, AT2G34238, AT2G34270, AT2G34280, AT2G34290, AT2G34330, AT2G34355, AT2G34360, AT2G34380, AT2G34530, AT2G34540, AT2G34610, AT2G34730, AT2G34740, AT2G34810, AT2G34820, AT2G34835, AT2G34890, AT2G34910, AT2G34930, AT2G35080, AT2G35215, AT2G35260, AT2G35380,
AT2G35382, AT2G35420, AT2G35430, AT2G35470, AT2G35480, AT2G35585, AT2G35605, AT2G35615, AT2G35945, AT2G36130, AT2G36290, AT2G36430, AT2G36540, AT2G36650, AT2G36690, AT2G36700, AT2G36770, AT2G36780, AT2G36792, AT2G36815, AT2G36916, AT2G36920, AT2G37290, AT2G37320, AT2G37370,
AT2G37470, AT2G37540, AT2G37660, AT2G37750, AT2G37800, AT2G37820, AT2G37910, AT2G37950, AT2G38100, AT2G38150, AT2G38240, AT2G38250, AT2G38260, AT2G38300, AT2G38350, AT2G38365, AT2G38380, AT2G38390, AT2G38450, AT2G38500, AT2G38510, AT2G38590, AT2G38646, AT2G38790, AT2G38823,
AT2G38900, AT2G38920, AT2G38950, AT2G39000, AT2G39040, AT2G39210, AT2G39300, AT2G39320, AT2G39360, AT2G39490, AT2G39650, AT2G39690, AT2G39725, AT2G39750, AT2G39790, AT2G39850, AT2G39851, AT2G39855, AT2G39860, AT2G39975, AT2G40116, AT2G40130, AT2G40200, AT2G40240, AT2G40250,
AT2G40260, AT2G40270, AT2G40350, AT2G40360, AT2G40390, AT2G40450, AT2G40560, AT2G40620, AT2G40680, AT2G40910, AT2G40925, AT2G40990, AT2G41150, AT2G41170, AT2G41250, AT2G41330, AT2G41415, AT2G41445, AT2G41473, AT2G41475, AT2G41480, AT2G41730, AT2G41750, AT2G41780, AT2G41910,
AT2G41920, AT2G41930, AT2G41945, AT2G41970, AT2G42180, AT2G42270, AT2G42290, AT2G42350, AT2G42370, AT2G42450, AT2G42460, AT2G42470, AT2G42480, AT2G42550, AT2G42560, AT2G42730, AT2G42835, AT2G42900, AT2G42930, AT2G42980, AT2G42990, AT2G43120, AT2G43150, AT2G43180, AT2G43230,
AT2G43235, AT2G43270, AT2G43340, AT2G43440, AT2G43470, AT2G43590, AT2G43700, AT2G43745, AT2G43860, AT2G43880, AT2G43890, AT2G43930, AT2G43945, AT2G43960, AT2G44070, AT2G44220, AT2G44230, AT2G44255, AT2G44320, AT2G44330, AT2G44360, AT2G44370, AT2G44380, AT2G44390, AT2G44580,
AT2G44670, AT2G44710, AT2G44735, AT2G44770, AT2G44780, AT2G44830, AT2G44930, AT2G44940, AT2G45040, AT2G45220, AT2G45300, AT2G45406, AT2G45520, AT2G45530, AT2G45670, AT2G45685, AT2G45720, AT2G45730, AT2G45750, AT2G45840, AT2G45850, AT2G45930, AT2G45940, AT2G46140, AT2G46150
